Organism: Homo sapiens
Source: Harmonizome dataset DISEASES Text-mining Gene-Disease Association Evidence Scores
Set type: disease
Association: gene-disease associations from automated text-mining of biomedical literature
Measurement: association by text-mining

Genes (175):
SLITRK1, IMMP2L, OFCC1, DRD2, DRD4, BTBD9, DNAJC13, TDO2, ADD2, KLHL32, KCNJ5-AS1, GPR63, SGCE, SLC6A3, KCTD3, ADRA2A, AKAP17A, SLC6A4, DRD5, MRPL3, PABPC5, USP3, DLGAP3, CNTNAP2, SLC18A2,
DYNC2I1, HTR2A, CSNK1G2, CBLN2, CHRNA7, ACP1, SLC6A2, NKG7, ALG9, SKOR1, DBH, ADRA2C, GNG7, TPH2, AP4M1, DRD3, COXFA4, FARP1, TBCD, GINS2, MAOA, COMT, GABRG1, EFS, LHX8,
HTR7, STXBP5, CHRFAM7A, HTR3B, LHX6, HTR2C, PEX16, GABRA4, HTR1A, HTR2B, DRD1, HTR1D, MAP2K5, HTR5A, HERC1, OAZ3, PVALB, GCH1, CAMKV, PRICKLE1, PURA, COL8A1, MAPRE2, NLGN4X, ARRB2,
APBA2, AUTS2, PKLR, ROBO3, HCN1, HERC2, CNR1, HCRTR1, MCRIP2, DPP6, TRAPPC9, ROBO4, HDC, OLIG1, SGTA, PKM, SLC1A3, KCNK9, RBFOX1, HTR1F, CSMD1, SLC22A3, DAOA, CLCN2, TDP1,
ITGA1, HNRNPU, FGF19, A4GALT, HTR1B, PCDH11X, PANK1, MANBA, HMBS, MAF, CRY2, CLIP1, CYP2D7, MARCHF7, CYP2D6, HLA-DRB4, NADK, HCRT, CD69, HLA-DRB5, SLC17A6, HRH3, PPIB, DLG4, FOXP2,
KCNJ5, NRXN1, FAT1, NRCAM, HPRT1, VIM, BDNF, NPEPPS, GABRB3, SNRPD1, HTR3A, PTPRN, PTPN12, FPGS, PTPRD, WDR20, CAMP, GRIA2, FGA, PANK2, OR10R2, CEP290, XRCC1, KCNJ10, CSF2RA,
LARGE1, MEIS1, FGF10, KLRC1, NCR1, SOD1, DNAJB1, AMPH, OLIG2, KLRD1, APRT, TH, GART, PNMT, SULT2B1, ISL1, MOG, PTPN11, USH2A, RUNX1T1, PTS, THRB, MC4R, F12, ENO2

Set: tic disorder
A specific developmental disorder that is characterized by the persistent presence of involuntary brief movements or sounds occuring intermittently and unpredictably out of a background of normal motor activity. (Human Disease Ontology, DOID_2769)
